Gene group: UBX domain containing (UBXN)
Species: Homo sapiens
Database: HGNC gene groups
Identifier: HGNC group 364

Members (13):
ASPSCR1, FAF1, FAF2, NSFL1C, UBXN1, UBXN10, UBXN11, UBXN2A, UBXN2B, UBXN4, UBXN6, UBXN7, UBXN8
